# Progenitor cells, Blood

Organism: Homo sapiens
Source: singleCellBase
Tissue: Blood

Markers, PMID 31610612 (5):
CD45RA, IL3RA, CD34, CD38, FLT3

Markers, PMID 31610612 (5):
- Lin
- ITGA6 (integrin subunit alpha 6)
- CD34 (CD34 molecule)
- CD45RA
- CD38 (CD38 molecule)

Markers, PMID 32764665 (3):
PTPRC CD38 CD34

Markers, PMID 33155517 (2):
CD34, FUT4

Subtypes: Common myeloid progenitors; Multipotent progenitors (mpps)
Papers: Molecular heterogeneity unravelled by single-celltranscriptomics in patients with essential thrombocythaemia | Single-cell analysis of two severe COVID-19 patients reveals a monocyte-associated and tocilizumab-responding cytokine storm | Clonal Hematopoiesis-Driver DNMT3A Mutations Alter Immune Cells in Heart Failure
